GO term: heme oxygenase (decyclizing) activity
Species: Candida albicans SC5314
Database: Gene Ontology annotations
Description: Catalysis of the reaction: heme b + 3 O2 + 3 reduced [NADPH-hemoprotein reductase] = biliverdin + CO + Fe2+ + H+ + 3 H2O + 3 oxidized [NADPH-hemoprotein reductase].
Identifier: GO:0004392
Synonyms: haem oxygenase (decyclizing) activity
Parent terms: is a oxidoreductase activity, acting on paired donors, with incorporation or reduction of molecular oxygen, reduced flavin or flavoprotein as one donor, and incorporation of one atom of oxygen
Aspect: molecular function
Evidence codes: IBA biological aspect of ancestor; IDA direct assay; IMP mutant phenotype; ISS sequence or structural similarity

Genes annotated directly (1):
- HMX1 (Hmx1p): enables, IMP PMID:14615478; IDA PMID:17144670; ISS PMID:12634327; IBA
